GO term: transepithelial water transport
Species: Mus musculus
Database: Gene Ontology annotations
Description: The directed movement of water (H2O) from one side of an epithelium to the other.
Identifier: GO:0035377
Parent terms: is a water transport; is a epithelial fluid transport
Aspect: biological process
Evidence codes: IEA electronic annotation; IMP mutant phenotype; ISO sequence orthology; ISS sequence or structural similarity

Genes annotated directly (5):
- Cftr (CF transmembrane conductance regulator): involved in, ISS; IEA; ISO
- Pkp1 (plakophilin 1): involved in, IMP PMID:27033150
- Slc5a1 (solute carrier family 5 (sodium/glucose cotransporter), member 1): involved in, ISO
- Aqp8 (aquaporin 8): involved in, ISS; ISO
- Aqp1 (aquaporin 1): involved in, ISS; IEA; ISO
